microRNA set: cellular response to aldosterone (GO:1904045)
Species: Rattus norvegicus
Database: miEAA, GO Annotations indirect mature

microRNAs (4):
- rno-miR-378a-3p
- rno-miR-1-3p
- rno-miR-133a-3p
- rno-miR-320-3p
